Organism: Sus scrofa
Source: Gene Ontology annotations
Aspect: biological process
Evidence codes: IBA biological aspect of ancestor; IEA electronic annotation

Genes annotated directly (4):
- A0A8W4FDM5: involved in, IEA
- A0A8W4FMX5: involved in, IEA
- CDH3 (cadherin 3): involved in, IEA
- KRT2 (keratin 2): involved in, IBA; IEA

Genes annotated directly: involved in, IBA (29):
A0A287BH52 KRT1 KRT3 KRT4 KRT5 KRT71 KRT72 KRT73 KRT74 KRT75 KRT77 KRT78 KRT79 KRT80 KRT82 KRT84 LOC100155249 LOC100523123 LOC100523670 LOC100524022 LOC100525573 LOC100621351 LOC100621639 LOC100621844 LOC100626722
LOC100737483 LOC102164968 LOC106507258 LOC110260665

Further genes annotated to more specific terms (3):
- CERS3 (ceramide synthase 3)
- KRT10 (keratin 10)
- TGM1 (transglutaminase 1)

GO term: keratinization
The process in which the cytoplasm of the outermost cells of the vertebrate epidermis is replaced by keratin. Keratinization occurs in the stratum corneum, feathers, hair, claws, nails, hooves, and horns.
Identifier: GO:0031424
Parent terms: is a multicellular organismal process; part of keratinocyte differentiation
Child terms with annotated genes: cornification (5)
